# RPS6KA5

Organism: Homo sapiens
Source: Harmonizome dataset Pathway Commons Protein-Protein Interactions
Set type: interacting protein
Association: protein-protein associations from low-throughput or high-throughput protein-protein interaction data
Measurement: association by data aggregation

ribosomal protein S6 kinase, 90kDa, polypeptide 5.  (NCBI Entrez Gene Database, 9252)

Genes (763):
MAPK1, UNC93B1, MDFIC, USP8, TP53BP2, CADPS2, ANXA3, APP, NCSTN, TBC1D17, CLPB, MOSPD2, PPP4R3A, CRMP1, EHD1, CACYBP, PICK1, VPS25, ATP6V0C, PHB2, GLYR1, SCFD2, RAB11B, ATM, PTPN9,
LSG1, SNX7, CDK1, IPCEF1, PRKAR2A, PCYOX1, STXBP3, ATP6V1B2, RAN, RPS6KA3, GBA1, VASP, MBP, VPS35, XPO4, NFKB1, SEPTIN8, PHB1, HAX1, CKAP5, MAP1S, TFRC, WASH2P, CDC42BPG, DST,
EXPH5, ATG7, SEC61G, SPTBN1, XPOT, ANXA2, RABL6, GBF1, DNAJC11, RHOA, LRP10, COPB2, MYOF, TLN1, COPB1, KIFC1, COPE, HNF4A, WASHC2A, H1-5, HLA-C, NCAPG, CENPV, CREBBP, ARCN1,
CHMP5, NF1, HSPA1B, GRTP1, PPP5C, RAB5A, AGK, FRMPD3, RMND1, DNM2, STAT5B, MON2, MYC, ANKRD11, TXLNG, BIN1, RALA, SYK, CTNND1, RB1, GSK3B, STX7, CFL1, RINT1, SNX9,
TXLNA, SNX3, RACGAP1, FLNB, MAPK7, RAP1GDS1, CALR, DYNLRB1, SNX14, TMED1, MAPT, NEK6, ATP6V1H, RAB13, AP1M2, GM2A, PTPN1, ARHGEF1, SEC61A1, NEK9, VAMP7, PITPNB, GOLGA7, H2AC25, DIDO1,
RAB1A, RIC8A, PLEC, ARL8B, CNPY3, ONECUT1, RAB43, SHB, RHOT1, GAA, USP9X, AP2A2, STAT1, SELENBP1, BLOC1S6, MARK2, VAC14, VPS29, PDCD4, CSNK1D, SEL1L, TBC1D1, BAD, ANXA7, BLOC1S5,
STAT5A, CDK11A, SPECC1L, ELMO3, LAMP2, STAT3, SMC1A, RAB25, STAG1, LAMTOR3, LPAR4, RAB7A, LIN7C, EIF2B3, SCFD1, PMF1, CHD4, SEC22B, EPHA2, PPT1, MAPK11, PITPNA, PLS1, CPNE3, COPG1,
TRIM28, TAGLN2, SMC3, AP1G1, HGS, CSNK2A1, RASL11A, PLEKHA1, STXBP2, GAPVD1, SLC30A9, SYNE2, CDC42, ROCK1, SH3GL2, PKN2, H4C6, CHD3, EIF2B5, H2BC21, STK38, SCAMP4, PKM, HOOK1, VAMP8,
CALM1, ACTN4, CNN2, TELO2, CDK4, ADAM10, LMO7, TBC1D10B, SH3GLB1, LANCL1, VPS37B, ARL1, L1CAM, NR4A1, PDS5A, ARHGEF10L, RNF19A, RAB3GAP2, DUSP3, RUFY1, PSAP, HAUS3, RAB35, VPS33A, VAV2,
LRCH4, VPS36, IQGAP1, DDAH2, TUBGCP2, PTK2, RABAC1, PRKCD, HSPB1, TRRAP, RSF1, RABL2A, MVB12A, PLEKHG3, AP2B1, NR3C1, EXOC1, ARF6, RANGAP1, TAOK3, AP2A1, PLEKHF2, KNTC1, DGKQ, HMGN1,
USH1C, GALC, GNA11, EXOC4, EIF2B1, KIF4A, NSMCE3, RAB5B, FN1, SMC4, SNX17, SFT2D3, OSBP, SMAD6, TBC1D15, SEPTIN11, EIF2D, TPX2, ANXA11, LEMD3, SNX8, ANXA6, ARL15, PRKAA1, VAMP3,
EZH2, PRKAG1, YKT6, HIP1R, NAAA, ANXA5, MAPK14, GPRC5A, MOB1B, SEPTIN2, SMAD2, DYNC1H1, RALB, SRF, VPS28, RANBP17, WDFY1, SWAP70, E2F1, PLIN3, MAP2K2, CHP1, RHOF, GPRASP2, ELK1,
EIF2B2, MYO7B, ARL8A, NUDC, CSNK2B, RAB17, ERBIN, TTC19, PLEKHA5, PLEKHH1, MAPKAPK3, EPS8L2, SNAP23, STX12, SMARCB1, RAB6A, DYNC1LI1, EXOC7, SNX4, COPZ1, SGK3, RHOG, ARAP3, GOSR1, MYO6,
HAUS1, EPS8, SNX13, STEAP3, BLOC1S2, PPM1B, ROBO2, HSPB2, MAPRE1, TNFAIP8, EPS8L3, VPS18, TSC1, SNX5, ACAP2, CISD2, ULK3, MAPK6, SLC25A33, CDC5L, ANXA9, SDF4, ILK, AHNAK, TEC,
PTP4A1, ITPK1, CHMP1A, APPL2, ITSN1, SNX6, AP1S1, CDC42SE2, ALG8, PIN1, PLA2G4B, RRAS, PIK3R1, ARFRP1, TSG101, RAB21, MAPK8, ARF1, SH3GLB2, RRAS2, NF2, DIAPH1, EHD4, CSNK1A1, YIF1A,
SCARB2, RABL3, PRKDC, PRAF2, KLC1, OXSR1, ARHGAP8, STAM, EIF2B4, RAB18, SNPH, BAZ1B, PDCD6IP, CDC23, IQGAP2, H3-4, PACSIN2, RTN3, H2BC26, CAB39, TOM1, MVP, PDCD6, CCND1, DTNBP1,
CHMP1B, ECSIT, SHD, KIF11, DCTN3, GOLT1B, TH, TAP1, COG4, OSBPL3, TBC1D4, SEC31A, GDI2, STX3, RBX1, RSU1, NEDD1, PITPNM1, STARD10, ERLIN2, DGKK, KIF20B, AP3M1, CTNNB1, DOCK5,
MCM2, ARF4, CSNK2A2, ATP6V1C1, RAB8A, KIF1A, BNIP1, TGFBRAP1, H3C2, SEPTIN10, ASAH1, RPS6KA4, CLASP2, SEC23A, CDK5, ANXA4, MAP2K4, PPP1R7, NRF1, SMAD4, VPS11, ATG3, PLEKHA2, NRBP1, FGD3,
ASPSCR1, YWHAZ, TJP2, MAPK3, DYNC1I2, MYH9, GRB2, VTA1, ZWINT, FOS, BLOC1S4, ERGIC2, RAB14, NUP50, COG5, TNK1, TLN2, NSF, VAPA, RAB5C, SNX2, FLII, TJP1, FGD4, RANBP1,
SNX15, OSBPL11, STAT6, SPC25, RABEP1, VPS39, OSBPL10, CHMP6, NIBAN2, ATF1, HOOK2, USO1, KLC2, EP300, COMMD3, BCAP31, GOLPH3L, RAP2B, SKP1, CIB1, JAK1, SEPTIN14, VTI1A, ERBB3, AP2M1,
CLTC, SNAPIN, TMED10, NKIRAS2, RIF1, EXOC2, ARHGEF2, MTOR, RAB10, ETV1, VRK1, AP3S1, RAB33B, AP3B1, CASK, ZFYVE1, TAOK1, SEPTIN7, RIMS1, BAIAP2, SNF8, NEU1, RHOT2, PIK3C2B, TTI1,
TRAPPC5, SCP2, FIG4, LGR5, RAB19, GRIPAP1, WASHC5, ATP6V1D, TXNDC11, GOLIM4, SAR1A, BAZ1A, CHMP2A, HIP1, SNX1, WNK1, WASF2, VPS4B, SEC61B, SACM1L, EPB41L5, GNAI3, GNAS, STK39, MAPKAPK2,
VIPAS39, IST1, URGCP, MAP2K3, MAPK13, UBC, ARHGAP18, STAMBPL1, GADD45GIP1, CPNE1, GOPC, TRAPPC4, XPO7, STX5, EXOC3, ARAF, STX4, SEPTIN9, ZNF775, GNB1, RAI1, IQGAP3, DYNLL1, PLA2G4A, GOSR2,
AP3D1, PPP1CA, LRBA, CREB1, ACOT11, GNAI2, EXOC8, PPP2R1B, STX16, PDS5B, OSBPL8, ACSF2, CDC42BPB, PPP2CA, STOML2, AIDA, SNX12, VPS16, ATP6V1C2, HLA-B, KIF5B, PLEKHA7, CHEK1, BET1, HSP90AA1,
ERLIN1, IRF9, VPS26A, LGMN, SCAMP2, ARFGEF2, GTPBP1, TRAPPC3, UCHL3, NRAS, SMARCA4, ANAPC7, WLS, DOP1B, STX18, VPS45, RACK1, SCYL1, ARFGEF1, LYN, ABR, H3C15, VAPB, RHEB, ARHGEF26,
HCFC1, HTT, IL17RB, PTPN6, PLEK2, ERGIC3, ZWILCH, RAB9A, SCAMP1, ARHGAP17, ANKFY1, ZW10, ZFPL1, STARD5, ERGIC1, STARD7, PIK3R4, ATG5, STK11, KIF2A, RPS6KA1, ATP6V1G1, CEBPB, VPS51, SNTB2,
RAB20, PTK2B, ARHGAP1, ATP6V0D1, VPS52, BCAP29, ARL5A, VPS4A, REPS1, RAB3GAP1, WASL, PDLIM1, DNMBP, EIF4EBP1, RIN1, ERH, PSEN1, HSP90AB1, GNAI1, RAP1A, PCTP, SYNJ2BP, RAC1, CANX, ATR,
PDZD8, ARL6IP1, ADRM1, TAP2, ARAP1, UHRF1, CLN5, RELA, PPM1A, EIF4E, CTSA, USE1, H2AC13, WASHC4, EXOC5, SIGMAR1, EXOC6, SCAMP3, MAPK15, RAB23, DOCK1, RAPGEF4, GIGYF2, ATF2, SH2D3A,
ATP6V1A, EGFR, SFT2D2, KHDRBS1, MAD2L1, PPP1R9B, RAB2A, CLCN7, NAPA, CCDC50, PPP2R2A, PHLDA3, SMC2, ANXA1, MAX, CLTA, TM9SF1, DCTN2, LAMP1, BCCIP, NAPG, ARL2, ILKAP, DOCK6, EPB41L2,
ABI1, AKT1S1, NAGLU, PRKAB1, STX17, CDIPT, SNAP29, SH3BP1, CUX1, DNM1L, FLOT1, EGF, ARHGAP35, RPA1, FNBP1L, GNAQ, WDFY3, RAB1B, SNX27, FERMT1, PGAM5, GOLPH3, UNC119, CPLX1, EPHB2,
MAPK8IP3, PHLDA2, PPP1CB, KLC4, ATP6V1E1, BLOC1S1, TRIM24, VPS33B, ACTG1, TBC1D9B, TAF1, DYNC1LI2, COG3

Link: http://www.ncbi.nlm.nih.gov/gene/9252
